mixed ductal-endocrine carcinoma
Homo sapiens, Harmonizome dataset DISEASES Text-mining Gene-Disease Association Evidence Scores

Set type: disease
Association: gene-disease associations from automated text-mining of biomedical literature
Measurement: association by text-mining

Genes (17):
CHGA, CGB7, CGB5, CGB3, CGB8, CHGB, SYP, SSTR2, MUC6, ENO2, CALB2, TERT, KRT20, MUC1, NCAM1, GAST, SST
